# Central linear nucleus raphe

Organism: Mus musculus
Source: Enrichr library Allen Brain Atlas
Set type: genes expressed above or below the brain average in a brain structure
Resource: http://www.brain-map.org/

Up-regulated or higher (301):
Grp, Abcc4, Acmsd, Adipor2, Agmo, Agpat4, Ak8, Akr1b1, Aldh1a1, Amigo3, Ampd3, Ankrd6, Anln, Ap2m1, Ap3b1, Apba1, Apeh, Apoc2, Arhgdig, Arid1b, Arl10, Arrdc3, Ascl1, Bard1, Bbs4,
Becn1, C19ORF24, C1ql2, Cacng4, Cacybp, Cbln4, Ccdc28a, Ccnh, Cd69, Cd70, Cdc6, Cdh8, Cdhr2, Cebpg, Cept1, Cfap251, Cfb, Cfd, Chrna2, Chrna5, Chrna7, Chrnb3, Cmklr1, Cnr2, Cntn1,
Col11a1, Colgalt1, Coq7, Corin, Crb1, Crebzf, Cryba2, Csf1, Ctnna1, Cubn, Cygb, Cyp17a1, Cyp27a1, Cyth2, Daam2, Dbx1, Dcst1, Dctn4, Ddb2, Ddc, Cr2, DEFB116, Dnai4, Dnmt3b, Dock11,
Dph2, Dpyd, Drd2, Dusp22, Egflam, Egfr, Elovl1, En1, En2, Eno4, Eri1, Etfa, Etfb, Exog, Exosc10, Fam169a, Fam170a, Fam184a, Fam47c, Fam53a, Fam8a1, Fbln7, Fbxl17, Fgd5, Foxa1,
Frmd4a, Fzd2, Gabrq, Gch1, Gcnt3, Ghdc, Ghr, Ghsr, Gjb1, Gjd4, Glb1l, Glra3, Gls, Gltp, Glyctk, Gmps, Gng2, Gpc3, Gpr37, Grip2, Grm6, Gsdma, Hapln2, Haus6, Hcrtr1,
Hoxb8, Htr1a, Idh1, Ifit1, Il17f, Il27ra, Il4ra, Ildr1, Inpp5f, Insig1, Ints4, Ints8, Iqub, Kank4, Kcnd3, Kcnk13, KIAA1024L, Klf11, Klhl1, Krtcap2, Lamp3, Lctl, Lefty2, Lif, Lims1,
Lmx1b, LOC100132146, Lpar1, Lpl, Lrrc3b, Mab21l1, Macrod2, Mcm9, Mepe, MMP23B, Mob3b, Mobp, Myom3, NAT6, Ncapg, Ncf1, Nde1, Ndor1, Ndufa3, Ndufaf2, Nemp1, Nhlh2, Nmral1, Nr2f6, Nsun4,
Ntf3, Ntn1, Ntsr1, Nudt12, Nudt21, Oprd1, Oprm1, Oxa1l, Pafah1b3, Pax3, Pax7, Pcdhac1, Pcdhga2, Pdcd1, Pde1c, Pde3a, Pdilt, Pdlim2, Pex14, Pgap6, Phactr2, Plekhg4, Plin3, Plod1, Pnoc,
Popdc1, Postn, Ppp1r3d, Ppp2r2b, Prc1, Prmt2, Prr18, Prr5l, Prss41, Psat1, Psme1, Ptchd3, Ptger4, Tns1, Rac2, Rasgrp3, Rassf1, Rassf6, Rcan3, Reg3a, Ret, Rfx7, Rgn, Rimklb, Rnf152,
Rnmt, Rusc2, S100a10, Scg2, Scrn1, Sdc2, Sdf2, Sec24a, Sfn, Sgcd, Sh2d1a, Sh2d7, Slc10a4, Slc17a8, Slc18a2, Slc22a3, Slc25a13, Slc26a5, Slc36a2, Slc37a2, Slc38a7, Slc6a1, Slc6a3, Slc6a4, Slco3a1,
Slit2, Smad9, Snapc1, Snrpd2, Sntb1, Snx6, Sorcs1, Spa17, Sptlc3, Srfbp1, Sst, Stard10, Stard4, Steap4, Stx3, Tacr3, Tbc1d8b, Tc2n, Tfcp2, Tgfbr1, Tm4sf20, Tmc1, Tmcc3, Tmeff1, Tmem33,
Tmem53, Tnn, Tph2, Traf5, Trappc5, TSSK1B, Ttc34, Twist2, Tyrp1, Ugt8a, Use1, Usf2, Vapb, Vps18, Wnt8b, Wwp2, Xbp1, Xrcc3, Ywhaq, Zan, Zcchc17, Zfp217, Zfp57, Zfp641, Zic3,
Zscan5b

Down-regulated or lower (300):
Pcdhga5, Il7, Sftpa1, Tmem17, Pla2g2d, Megf10, Bri3, Etv1, Pdzd8, Tmem215, Mboat2, Cox18, Sycp2, Nsd1, Zfp711, Nhsl1, Parp9, Crabp1, Klhl31, Obscn, Crygc, Borcs8, Exoc6, Cenpe, C1ORF111,
C17ORF50, Hhipl1, Cox7a1, Ap4s1, Lrrc2, Ciz1, Txlna, Spaca1, Or1d2, Ptges3l, Hat1, C1ORF123, Iapp, Otos, Fam162a, Mecom, Polr2g, Llph, Usp15, Kif3b, Hk3, C8ORF74, Fbxo5, Crb2, Tafa3,
Or4d6, Nrg3, Rom1, Hsf5, Lysmd4, Hoxc10, Serinc4, Sp6, Tmem69, Dmrta1, Wdr76, C3, Slc33a2, Rgmb, Hdac9, Kctd15, Glipr2, Plcb2, Cdh7, Mnat1, Creb3l2, Rptn, Cdc42se1, Taf5l, Fcrl5,
Ccdc122, CYP2C9, Gata6, Oas3, Ankrd42, Egln3, Med9, SLFN12L, Cdhr5, Acss3, Cavin4, Phrf1, Tomm40, C10ORF62, Dnhd1, Tmem37, Smyd1, Carf, Rab4b, Rfc2, Adad1, Pus3, Or4k1, Polr3d, Serpine1,
Cd93, Pm20d2, Igfbp2, Alox5ap, Tmem212, Them5, Inpp4b, Klf8, LTO1, Cib3, Zbtb24, Arl5a, Ampd1, Pbx1, Trappc1, Gstk1, Hycc1, Frmd6, Thbs1, Crls1, Ftsj1, Zpld1, Hoxb3, Tram1, Atl2,
Gpr63, Uggt2, Sun5, Treh, Manbal, Ifna4, Dchs1, Pudp, Pcca, Acbd7, Nat14, Pop7, Pck2, Slc2a8, Adra2a, Zbtb8b, Cd163, Tsen2, Xpo5, Tnfaip8l2, Ms4a1, Itgb3, Mrpl41, Slc6a2, Ppdpf,
Mrps21, Acp3, Gja3, C3ORF62, Gk, Rccd1, Tomm34, Thoc2, Rybp, Trip13, Drc5, Runx1t1, Tnc, Rbm12, Rnf24, Taar2, Zfp507, Noc4l, Ankrd9, Akap3, Pigq, Plec, Eif4ebp1, Alg8, Hoxb4,
Pkp3, Pcdhga4, Npm3, Adamts13, Igsf6, Mier2, Dscc1, Inpp5d, Erp27, Adrb2, Mocos, Mos, Ctsw, C1ORF112, Dclre1b, Kctd2, Gstcd, Yipf4, Wwc2, Smad2, Tert, Magt1, Mrps18c, TAS2R13, Krtap15-1, Golga2,
Pde7b, Arb2a, Grap, Zfp553, Nalcn, Txndc12, Neurod2, Frat2, Ddx46, Stk26, Arl5b, Tsc2, C15ORF27, Cited2, Tbc1d2, Esrp1, Heyl, Tbl3, Fam178b, Raly, Myo1e, Cysltr2, Lrriq4, Rasl11b, Lpp,
Zdhhc18, Tsnaxip1, Trappc6b, Pask, Pdlim4, Cpn1, Slc41a2, Clip1, Pskh1, Il18rap, Hars2, Zfp638, Asgr2, Lcn8, Drd5, Fbxo6, LOC728763, Mmp28, Insm1, C11ORF68, Sdhaf2, Zhx2, Yju2b, Npl, Cfap100,
Oxnad1, Trpm8, Arid3a, Trip6, Zkscan1, ZNF205, Rbm22, Sost, Il17rd, Ms4a2, Mstn, Fhip1a, Xrn1, Prkd3, Nmrk1, Helz, Plekha3, Larp4b, Atp9a, Zfp775, Wfdc9, C6ORF201, Igfbp1, Tbccd1, Polr1f,
Cyb5d2, Zbtb6, Krt1, Atp4b, Il17b, Iqcg, Rasa3, Iqcf5, Mta2, Ccdc73, Noc2l, Apoa1, Pebp4, Gnrh1, Thbs2, Celf5, Nrn1l, Cep57l1, Por, Tent5d, Foxo1, Eid2, Odad2, Serpinb9
